Carcinoid Tumor
Rattus norvegicus, Rat Genome Database disease ontology annotations

A usually small, slow-growing neoplasm composed of islands of rounded, oxyphilic, or spindle-shaped cells of medium size, with moderately small vesicular nuclei, and covered by intact mucosa with a yellow cut surface. The tumor can occur anywhere in the gastrointestinal tract (and in the lungs and other sites); approximately 90% arise in the appendix. It is now established that these tumors are of neuroendocrine origin and derive from a primitive stem cell. (From Stedman, 25th ed & Holland et al., Cancer Medicine, 3d ed, p1182)

Identifier: DOID:9007787
Synonyms: Argentaffinoma; argentaffinomas; Carcinoid; Carcinoids; Carcinoid Tumors; Goblet Cell Carcinoid
Parent terms: is a neuroendocrine tumor; is a adenocarcinoma
Child terms with annotated genes: Intestinal Carcinoid Tumors (1); Lung Carcinoid Tumors (4)
Evidence codes: ISO sequence orthology

Genes annotated directly (22):
- Mir224 (microRNA 224): ISO from CTD PMID:25105010
- Mir154 (microRNA 154): ISO from CTD PMID:25105010
- Mir494 (microRNA 494): ISO from CTD PMID:25105010
- Mir30a (microRNA 30a): ISO from CTD PMID:25105010
- Mir136 (microRNA 136): ISO from CTD PMID:25105010
- Mir127 (microRNA 127): ISO from CTD PMID:25105010
- Alb (albumin): ISO PMID:975003
- Mir370 (microRNA 370): ISO from CTD PMID:25105010
- Mir487b (microRNA 487b): ISO from CTD PMID:25105010
- Mir155 (microRNA 155): ISO from CTD PMID:25105010
- Mir34c (microRNA 34c): ISO from CTD PMID:25105010
- Men1 (menin 1): ISO PMID:16465412
- Reg1a (regenerating family member 1 alpha): ISO PMID:10348814
- Mir193a (microRNA 193a): ISO from CTD PMID:25105010
- Mir10a (microRNA 10a): ISO from CTD PMID:25105010
- Mir34b (microRNA 34b): ISO from CTD PMID:25105010
- Mir410 (microRNA 410): ISO from CTD PMID:25105010
- Eno2 (enolase 2): ISO PMID:17345775
- Mir409 (microRNA 409): ISO from CTD PMID:25105010
- Mir146a (microRNA 146a): ISO from CTD PMID:25105010
- Mir222 (microRNA 222): ISO from CTD PMID:25105010
- Mgmt (O-6-methylguanine-DNA methyltransferase): ISO PMID:12584572

Further genes annotated to more specific terms (5):
- Ptprb (protein tyrosine phosphatase, receptor type, B)
- Creb5 (cAMP responsive element binding protein 5)
- Nap1l1 (nucleosome assembly protein 1-like 1)
- Col4a3 (collagen type IV alpha 3 chain)
- Atrx (ATRX, chromatin remodeler)
